# GO0016601 rac protein signal transduction

Organism: Homo sapiens
Source: miEAA, miRWalk GO mature

microRNAs (30):
- hsa-let-7b-5p
- hsa-miR-1-3p
- hsa-miR-100-5p
- hsa-miR-1224-5p
- hsa-miR-1229-3p
- hsa-miR-124-3p
- hsa-miR-128-3p
- hsa-miR-132-3p
- hsa-miR-146a-5p
- hsa-miR-155-5p
- hsa-miR-15a-5p
- hsa-miR-16-5p
- hsa-miR-181a-5p
- hsa-miR-192-5p
- hsa-miR-193b-3p
- hsa-miR-20a-3p
- hsa-miR-215-5p
- hsa-miR-222-3p
- hsa-miR-24-3p
- hsa-miR-26b-5p
- hsa-miR-3187-3p
- hsa-miR-34a-5p
- hsa-miR-374b-5p
- hsa-miR-425-5p
- hsa-miR-455-3p
- hsa-miR-615-3p
- hsa-miR-7-5p
- hsa-miR-877-3p
- hsa-miR-93-3p
- hsa-miR-940
